Organism: Sus scrofa
Source: Gene Ontology annotations
Aspect: molecular function
Evidence codes: IEA electronic annotation

Genes annotated directly (1):
- MAN2B2 (mannosidase alpha class 2B member 2): enables, IEA

GO term: mannosyl-oligosaccharide 1,6-alpha-mannosidase activity
Catalysis of the hydrolysis of the alpha-(1->6) bonds of alpha-D-mannose residues in mannosyl-oligosaccharide.
Identifier: GO:0052767
Synonyms: 1,6-alpha-mannosyl-oligosaccharide alpha-D-mannohydrolase activity; alpha-1,6-mannosyl-oligosaccharide alpha-D-mannohydrolase activity
Parent terms: is a mannosyl-oligosaccharide mannosidase activity
